Abnormal Somite Shape (MP:0001691)
Mus musculus, Enrichr library KOMP2 Mouse Phenotypes 2022

Set type: genes associated with a phenotype
Resource: https://www.mousephenotype.org/

Genes (22):
Zmym2, Sfr1, Rad9a, Pigq, Glmn, Nr6a1, Tgds, Atp1b3, Opa1, Alg10, Pdhb, Ankmy2, Krit1, Ift54, Flnc, Tmem70, Eng, Slc30a9, Nog, Ctbp2, Folr1, Vcan
